DisGeNET Gene-Phenotype Associations
Organism: Homo sapiens
Source: Harmonizome
Gene-phenotype associations sourced from curated repositories, GWAS catalogues, animal models and the scientific literature

## Pitting Edema
Genes: DPP4

## Antenatal Onset
Genes: MRPS22

## Narrow Foot
A foot for which the measured width is below the 5th centile for age; or, a foot that appears disproportionately narrow for its length. (Human Phenotype Ontology, HP_0001786)
Genes: ADK, MECP2, PQBP1, SCARF2, TCF4, TRIM8

## Diffuse Leukoencephalopathy
Genes: LMNB1

## Ectopic Ossification
Formation of abnormal, extraskeletal bony tissue, i.e., the presence of bone in soft tissue where bone normally does not exist. (Human Phenotype Ontology, HP_0011986)
Genes: ACVR1, GNAS

## Macular Hypopigmentation
Genes: ADAR, FOXE3, MTOR

## Progressive Alopecia
Progressive loss of hair. (Human Phenotype Ontology, HP_0002287)
Genes: TP63

## Postoperative Atelectasis
Genes: PRDX2

## H/O: Depression
Genes: ACE, TGFB1

## Central Pain
Genes: EYS, TRPV1

## Epidermal Hyperkeratosis
Genes: LMNA, SOX18, ZMPSTE24

## Arm Span
Genes: AUTS2, DSCAM

## Ventricular Fibrillation
Uncontrolled contractions of muscles fibers in the left ventricle not producing contraction of the left ventricle. Ventricular fibrillation usually begins with a ventricular premature contraction and a short run of rapid ventricular tachycardia degenerating into uncoordinating ventricular fibrillations. (Human Phenotype Ontology, HP_0001663)
Genes: DPP6, SCN5A

## Long Ear
Median longitudinal ear length greater than two SD above the mean determined by the maximal distance from the superior aspect to the inferior aspect of the external ear. (Human Phenotype Ontology, HP_0400004)
Genes: DPYD, EED, WNT7A

## Retrocerebellar Cyst
Genes: GRIA3, GRM1, OPHN1, ZSWIM6

## Scotoma, Ring
Genes: FLVCR1, TRNT1

## Skin Blotches
Genes: TCF12

## Urinary Calculi
Genes: CALCR, ITIH3, VDR

## Large Placenta
Increased size of the placenta. (Human Phenotype Ontology, HP_0006267)
Genes: LMNA, MKS1, SKIC3, ZMPSTE24

## Handgrip Myotonia
Difficulty releasing one's grip associated with prolonged first handgrip relaxation times. (Human Phenotype Ontology, HP_0012899)
Genes: ACTA1, CLCN1, HINT1, SCN4A

## Eyelids (Symptom)
Genes: APOB, APOE, DSG3, FOXL2, KITLG, PLXNA3

## Vomiting, Recurrent
Genes: DPYD, OTC

## Moody (Finding)
Genes: HMBS

## Oral Synechia
Genes: ABCC9, TCTN3, TGDS

## Mild Eczema
Genes: DOCK8

## Lithiasis
Genes: ESR2

## Macular Degeneration
A retinal degeneration characterized by gradual deterioration of light-sensing cells in the tissues at the back of the eye; symptoms include vision loss. (Human Disease Ontology, DOID_4448)
Genes: ABCA4, C3, CFI, HMCN1

## Pancreatic Symptom
Genes: CFTR, CTRC, NOTCH2, PRSS1, SPINK1

## Unerupted Tooth
The presence of one or more embedded tooth germs which have failed to erupt. (Human Phenotype Ontology, HP_0000706)
Genes: ANTXR1, FGFR1, IFIH1, SMARCAL1, TRIO

## Gait, Hysterical
Genes: L1CAM, MSL3, SOD1, TTC19

